TFEC
Homo sapiens, miEAA, NPInter mature

microRNAs (10):
- hsa-miR-206
- hsa-miR-374a-3p
- hsa-miR-3123
- hsa-miR-613
- hsa-miR-570-3p
- hsa-miR-1-3p
- hsa-miR-4311
- hsa-miR-630
- hsa-miR-936
- hsa-miR-3133
